Organism: Mus musculus
Source: miEAA, GO Annotations indirect mature

microRNAs (15):
- mmu-miR-7116-3p
- mmu-miR-362-3p
- mmu-miR-6951-3p
- mmu-miR-34b-5p
- mmu-miR-9-5p
- mmu-miR-467f
- mmu-miR-669c-3p
- mmu-miR-7013-3p
- mmu-miR-329-3p
- mmu-miR-466f-3p
- mmu-miR-466i-3p
- mmu-miR-297a-5p
- mmu-miR-466q
- mmu-miR-677-5p
- mmu-miR-7078-3p

microRNA set: negative regulation of chondrocyte development (GO:0061182)
